Transcription factor: Chd4 (chromodomain helicase DNA binding protein 4)
Organism: Mus musculus
Source: TFLink, small- and large-scale evidence (part 2 of 4)

Targets, continued:
Rtraf, Trp53bp2, Zc3h10, Nck1, Nudt5, Mff, Slc17a7, Fzd8, Cd19, Cage1, Mical3, Fcgbp, Zfp568, Parn, Plbd1, Prss38, Adnp, Pcgf5, Asb15, Clec16a, Jph2, Abhd8, Srpk1, Rb1cc1, Akap17b,
Scfd2, Abhd12, Rela, Itsn1, Ell2, Stxbp5, Slc39a2, Dhcr7, Phospho1, Foxo4, Baz1a, Prkcd, Creld1, Wdr47, Pank2, Abca4, Pigl, Cdk2ap1, Shoc2, Actn4, Akr1e1, Stox1, Mxra7, Sfxn4, Ganc,
Lnx2, Mcts2, Adgrg5, Hat1, Ric1, Foxd1, D330020A13Rik, Podnl1, Creb3l2, Klhl28, Chkb, Nppb, Ints4, Ric8b, Eif5b, Gm44503, Pnpla1, Ly9, H2ac7, Lhx4, Resf1, Ruvbl2, Fam3c, Lrch1, Trp53inp1,
Vps26a, Rps9, Uchl3, Sos1, Appl2, Rgs8, Ggt5, Cd24a, H2-M5, Efhc1, Ftsj3, Lrrc3, Agpat1, Cntnap5c, Stxbp3, Vrk2, Nemf, Avl9, Tnrc6b, Hspa2, Slc44a2, Atr, Ascl4, Gcnt1, Igfbp2,
Cdc26, Ifi211, Ints9, Lrrc2, Kdm3b, Usp45, Atp6v1e1, Perp, Nfkbia, Ralgds, Ndufa13, Cnksr1, Esco1, Csk, Arhgef28, Gm14399, Pde5a, Nudt6, Vtcn1, Gde1, Atxn1l, Ankrd9, Zfp810, Man1a, Tbca,
Aif1l, Tmbim1, Ntf5, Plxnb3, Traf3ip2, Ninj1, Rnf19a, Skp1, Cnbd2, Pigp, Ca8, Dnmbp, Rab28, Nipal2, Fcmr, St3gal2, Trir, Atp6ap2, Rac1, Rgs10, Rhcg, Foxd2, Tmem41a, 9130008F23Rik, Alg8,
Ngdn, Mthfsd, Dcun1d1, Rab42, Ints3, Ddit4, Ythdf2, Asic5, Slc43a2, Ccng2, Nenf, Hs2st1, Zc2hc1a, Was, Tatdn3, Kcnk13, Nlk, Rfx8, Cenpf, Ston1, Atxn1, Tspan3, Dennd2a, Stmnd1, Ubn2,
Ubash3a, Ric3, Tlr6, Wdr26, Dele1, Oas3, Atp10d, Gramd2b, Tenm3, Clec2i, Tnk2, Ipmk, Pnisr, Elp1, Alms1, Asgr1, Pold2, Rab17, C2cd2l, Neurl2, Plp2, Dennd5b, Ddx19b, Pomt1, Ggcx,
Trav17, Tbr1, Zbtb34, Dclk2, Samd10, Vbp1, Pogz, Pxn, Rnf122, Fam181a, Poln, Tmem150a, H2ac15, Klhdc3, Kdm4d, Nek11, 4933415A04Rik, Stat5a, Tmem35b, Zwint, Tlr8, Il2rb, Atp6v0e, Ppan, Dclre1b,
Gtf3c6, Mrpl15, Coa8, Cstf3, Zfp263, Mylip, Gldc, Dedd2, Agbl5, Tada3, Pdk2, Ostc, Pik3c2a, Idh3g, Tab2, Coil, Cyria, Irf4, Hacl2, Evi2a, Frmd4b, Dus2, Syt6, Kpna6, Chrna9,
Dnajc12, Kat7, Phkg1, Rrm2, Utp23, Wdr11, Pwwp2a, Prkar1a, Trim69, Ppat, Terf2, Serinc5, Zdhhc6, Vcpkmt, Psmd4, Wnt1, Afg3l1, Wbp2, Rhobtb1, Aloxe3, Ogfr, Casp2, AA474408, Rcn3, Ptpn5,
Mnt, Rgma, Bri3bp, Ctbs, Bnip1, Pfdn5, Prdm14, Tfdp1, Coa7, Stk3, Lypd1, Ift46, Met, Nme7, Tchp, Nob1, Hpn, Trim3, Lpar3, Slirp, Prkcz, Tbc1d13, H2ac23, Mettl21a, Rilp,
Lpar6, Ephb6, Crat, Rbm45, Dppa5a, Tifa, Tbx6, Spryd7, Neil3, Slc68a1, Ulk2, Ehbp1, Usp47, Prrt1b, Ikbkg, Gltp, Gm17535, Sema4a, Gfap, Glipr2, Rsbn1l, Cebpzos, Fan1, Mtfr1, Lrmda,
Arl14ep, Nod1, Fgf1, Parp12, Erich1, Hcn4, Sys1, Pcyox1l, Nim1k, Ptk7, Fer1l4, Uvrag, Zfp81, Elmo1, Purb, Cep295, Birc3, Rab12, Pdia5, Tank, Itgb3, Myo9b, Prss23, Vmac, Cttn,
Gm10941, Rprd2, Ubp1, Cables2, Trib1, Ndc1, Otx1, Ly6e, Yju2b, Foxm1, Edil3, Psmd13, 4931422A03Rik, Snrnp40, Atp1b1, Il6, Uprt, Pbk, Tyro3, Suds3, Trip6, Slc25a21, Dera, Pwwp2b, Znhit3,
Rps6kb2, Ccdc88b, Eri3, Atosa, Cdyl, Smc1a, Oser1, Gemin5, F13a1, Ifi30, Pals2, Abcb1a, Zranb1, Tln1, Ecd, Stard4, Tmem53, Atp13a3, Mpv17l, Gm20695, Nipsnap2, Sorcs2, Aste1, Sgsh, Por,
Tubb6, Cpq, Sdccag8, Spata24, Sack1d, Chst13, Spg11, Psd3, Rps11, Llph, Edem2, Slc9b1, Neb, Morn3, Kcnn2, Tomm70a, Sdc2, Tnf, Khdc1a, Btg3, Slc22a17, Fam222b, Fut10, Zfp971, Gdpd5,
Tma7, Aqp9, Cc2d1a, Pias1, St3gal5, Cdiptos, Tdrd3, Slc35e2, Inip, Nuggc, Acy1, Rps24, Bag4, Ptcd1, Dcp1a, Lztfl1, Pclaf, Zfr2, Polr1a, Garin1b, Fam171a1, Kcnk10, Gm4841, Epc1, Tbc1d4,
Pfkfb2, Kansl1, Slc35e3, Klf2, Ccdc86, Tmem140, Cyp2r1, Srfbp1, Agl, Tcp11, Ccp110, Gpsm2, Lbx1, Ythdf3, Brca2, Gm21992, Zfp362, St6galnac2, Dtwd1, Ilkap, Gen1, Bak1, Raly, Slc2a3, Slc25a46,
Ech1, Zfp646, Thbs3, Mthfd1l, Ten1, Cspg4b, Pip5kl1, Tnpo1, Fuca1, Helz2, Alkbh3, Nup133, Bid, Adamts2, Sp100, Adrm1, Cdc37, Kif18a, Slc35g1, Neu1, Mark4, Parp4, Casp8ap2, Igll1, Dusp13,
Eml1, Wars2, Naa80, Gan, Cyp2w1, Aga, Nop2, Telo2, Rftn1, Ncoa2, Gm15446, Stt3b, Carnmt1, Qsox2, Adgre5, Wdr73, Rbmxl1, Tpi1, Tma16, Ecpas, Zfp523, Il24, Zc3h3, Slitrk5, Ss18l2,
Polr2l, Defb21, Ttc17, Fam185a, Dolpp1, Tert, Shisal2b, Nox4, Prnp, Fmo4, Gm14137, Cdk2, Rasl11b, Parp14, Pus7, Dhrs3, Ripk2, Dlst, Fzd9, Mmp17, Slc29a3, Pitx2, Cebpg, Or52b3, Scp2,
Ttc21b, Ndufb9, Pgghg, Cd22, Zfp819, Zfx, Eef1a1, Vegfd, Topbp1, Acer2, Mrm3, Prcc, Utp6, Ftsj1, Pde12, Fubp3, Ndufs1, Orc5, Birc5, Dph7, Surf2, Trh, Zfp512b, Rnf216, Tefm,
Pcgf1, Pstk, Thoc3, Pop4, Zfp553, Traj41, Ncaph, Eif1b, Nfx1, Ak2, Cyp11a1, Pld1, Ywhag, Ifih1, Arhgdia, Asphd1, Stk25, Wdtc1, Ston2, Naip2, Fbxw11, Fbxw9, Sec23a, Fbxo5, 1810065E05Rik,
Tom1l2, Arid5a, Cep250, Gna15, Dnai3, Irf6, Cfap97d1, Tubb5, Exoc2, Lrif1, Nme1, Npm3, Mmp10, Ddx41, Ip6k2, Trmt11, Mvb12b, Nabp2, Exoc7, Ado, Ccdc171, Itgax, Ormdl2, Ran, Wdr44,
Stra6l, Spata6l, Mtnd1, Gm10642, Fbxo32, Nedd4l, Mmgt1, Fam124a, Mndal, Exd2, Tll2, Selenon, Gmds, Srgap1, Miga2, Bpifb4, Ms4a7, Pde4dip, Tob2, Usf3, Srebf1, Tdrkh, D5Ertd579e, Aagab, Filip1,
Zfp511, Pacsin2, Snx12, Hhat, Itch, Bet1l, Chchd4, Ubald1, Dph3, Nsd3, H1f3, Phc3, Sh3bgrl3, Clic4, Pik3r1, Uhmk1, Gm20532, Hopx, Fam178b, Necab3, Stip1, Depdc1a, Syde1, Appbp2, Slc35d1,
Lrrc24, Nol4, Fjx1, Wdr55, Col8a1, Chfr, Endou, Ruvbl1, Pcm1, Atp6v0d2, Arhgef1, 2310009B15Rik, R3hcc1, Toe1, Rbms1, Trav7-4, Lgals7, Azin2, Fry, Saxo6, Ints11, Col7a1, Idua, Arrdc4, Angptl2,
Rnf5, Nol6, Foxo6, Zscan2, Pdzd8, Prox1, Klhl6, Slc1a3, Wdr31, Lrch4, Galr3, Szt2, Plod3, Slfn9, Ly75, Bhlhe40, Clec12a, Dph1, Ryr2, Osgep, Dync2i1, Ehmt1, Tnnt1, Slc38a8, Ino80d,
Rcl1, Sppl2a, Rnaset2a, Ppp2r2c, Anp32a, Stoml2, Uty, Styxl1, Calm3, Rufy4, Auts2, Mtcl1, Vipr2, Nnmt, Tmt1a, Cacnb3, Nup205, H1f1, Tpcn1, Carf, Naa15, Il1rap, Prrg3, Fbxo22, Pfkfb3,
Rasal2, Esr1, Zdhhc7, Dek, Dync1li1, Ing2, Polr1b, Lrp2, Ccdc85c, Trnp1, Rps13, Txndc12, Acads, Mmp12, Bmyc, Prss46, Tti1, Dtd1, Nt5e, Rmnd5a, Myc, Katna1, Evi5l, Cdh24, Nefm,
Vcf1, Ccser1, Unc50, Hacd4, Gnaz, Ppp4r1, Irak1, Ears2, Polr3g, Rasgrp1, Ccdc88c, 9230112D13Rik, Flvcr2, Mrpl49, Txnrd2, Repin1, Actb, Zkscan8, Chka, Mmp14, Trps1, Abcb9, Myo10, Slc14a1, Fstl5,
Fn3krp, Ncaph2, Palm3, Sec61bl, Proc, Thsd7a, Notch3, Mid1, Psph, Tinag, Abca9, Skp2, Eif5a2, Spa17, Epn3, Ccnjl, Vipas39, Atp5mg, Snrpg, Thap7, Piga, Zfp472, Arsa, Olig3, Tnfrsf19,
Bloc1s1, Rnf103, Cplx3, Coro6, Ammecr1l, Glrx2, Hsdl2, Irgm1, Prss43, Clasrp, Selenoo, Sik3, Stxbp1, Chsy1, Zdhhc8, Tspan32, Catsper2, Fitm2, Hectd2, Mettl13, Adam10, Sertad3, Ubac1, Rxrb, Pgrmc2,
Tmem131, Paf1, P2ry2, Rfc2, Lifr, Prickle1, Slc6a19, Khsrp, Trim54, Map1s, Isy1, Fam78b, Dhx38, Rgs9, Mmp13, Nnat, Miip, Actr1a, Nup210, Ube2w, Pik3c3, Limd1, Gm13283, Pitpnm2, Thyn1,
Vps13b, Klk1, Khdrbs1, Cacul1, Fmc1, Uba5, Pla2g10, B3galt2, Vps36, Rapgefl1, Tlr4, Bhlhb9, Arc, Frat2, Plau, Timm23, Asxl1, Csnk2a1, Wdr33, Rin1, Dpm3, Dgcr6, Ppif, Zmat4, S100a3,
Rnf113a2, Ube2n, Rsu1, Rbfox2, Ifit1bl1, Mrps18c, Uqcrc2, Ssmem1, Smyd5, Cluh, Papola, Npcd, Pdzd11, Slc13a4, Bpifb5, Rpl13a, Fbxo9, Rps8, Cnot11, Hs3st1, Ttc14, Samd13, Suclg2, Ilk, Dctn1,
Gzma, Alg14, Ybx2, Gpr158, Sync, Fam169a, Trav10n, Pitpnm3, Nmbr, Map2k3, Triqk, Gpr83, Bace1, Aatk, Calcoco1, Dgat1, Nprl2, Elk1, P4ha2, Ccdc68, Wdr41, Cln6, Bcar3, Ttc19, Pfn2,
Cdca7l, Slc26a8, Prr13, Gnb2, Cmc2, Cdh13, Hebp1, Cdk4, Tmpo, Tbx2, Nt5c3, Pglyrp2, Svop, Nsf, Tmem97, Apoe, Ppip5k2, Wdr1, Shmt1, Cpeb3, Pole4, Slc22a4, Huwe1, N4bp2l2, Hs1bp3,
Dus4l, Whrn, Pim3, Slc25a18, 2010315B03Rik, Zfp977, Tcta, Rida, Atp5mc3, Rbm11, Zeb2, Enkd1, Art3, Esyt2, Hmox1, Chd1l, Ptpn4, Dhdds, Stk11ip, Ifrd1, Adar, Irag2, Eif2ak1, Cwc22, Pcbd2,
Syt2, Acsf2, Trim17, Trbv12-2, Ticam2, Pak2, Baiap2, Mylk, Ciz1, E2f5, Vps25, C1ql4, Rgs18, Gm5134, Lyzl6, Fam167a, Ptp4a3, Gm11146, Ids, Pon3, Zfp1004, Lcmt1, Ptgdr2, Haus6, Elmod3,
Nipal3, Acaa2, Hus1, Phka1, Aldh7a1, Tmem60, Ribc1, Ppm1a, Pxmp4, Arhgef2, Nudt16, Caml, Ikbke, Pcdhga10, Dnttip2, Edc4, Lyl1, Prmt5, Grep1, Vps13a, Ccdc110, Dnttip1, Cnn2, Il4ra, Mrps26,
Cstad, Pgap2, Galc, Fam219b, Creb1, Gbp6, Rnasel, Cog5, Kdm4c, Ankrd45, Grk4, Cbln1, Fyn, Lmbrd1, Nit1, Cope, Fto, Mas1, Emc7, Catsperd, Nln, Zfp189, Tars2, Zmynd15, Arhgef19,
Sfmbt1, Gstm4, Exoc6, Dhcr24, Pold3, Neurod4, Brk1, Epc2, Sycp2l, Plekha8, Tsn, Atp6v0c, Lhfpl5, Incenp, Commd8, Ccdc92b, Lrrc66, Eny2, Zfp956, Aig1, Rab21, Siah1b, Rabl3, Pyroxd2, Dnal4,
Xpr1, Ccdc138, Ell, Gp1ba, Noxo1, Iba57, L3mbtl3, Zfp772, Tspan17, Ankrd33b, Rpl17, P2rx3, Tmem121, Gtpbp1, Tmco1, Otud3, Prrc2b, Zfp518b, Nyap2, Rab34, Slx4, Fgd2, Zfp207, Abce1, Ndufb8,
Lef1, Btaf1, Rnf7, Mterf4, Osbpl8, Tbc1d2b, Pja2, Pced1a, Hnrnpa0, Man2a1, Tjap1, Calr3, Metrnl, Gak, Dcaf17, Golt1b, Trf, Smn1, Zcchc10, Jade2, Erbb3, Vps39, Arfip2, Il3ra, P4htm,
Zfp82, Spns1, Spink4, Dlg5, Ctla2b, Usp34, Pdcd7, Ptbp1, Tlr12, Dnajb1, Ly6a, Unc119, Dtx4, Itga9, Trbv2, Tmem161a, Dlgap4, Rxfp1, Tollip, Cideb, Fermt3, Ccnf, Gpr137c, Eya2, Srpk2,
Sestd1, Hibch, Ddx17, Tbxas1, Zfp513, Polr3e, Ptgr1, Gars1, Mypop, Bcor, Cabp2, Mapk11, Mterf1b, Kcnmb4, Trav13d-4, Adam11, Cyth1, Pou2f2, Ldah, Ogfod2, Chil5, Dap, Enpp5, Bahcc1, Spopl,
Sav1, 1110004F10Rik, Tmem267, Tsc2, Invs, Ezh1, Pnpla7, Mcmbp, Arrb1, Phtf2, Sft2d1, Lsm7, Dusp4, Rpl15, Ppic, Accs, Arap1, Tstd3, Obi1, Spi1, Ubl7, Slc7a9, Ldlrap1, Cltb, Arhgef4,
Ppp1r10, Lpo, Mapre3, Renbp, Bccip, Tnfaip1, Tm7sf2, Preb, Jhy, Tmem65, Prrg2, C1galt1, Fastkd2, Lmtk3, Wnt11, Nxpe3, Ccdc71, Plekhh3, Brf2, Mecr, Mlf1, Rapgef1, Apba3, Spsb2, Gbx1,
Ttbk1, Tnfrsf13c, Tubgcp5, Chadl, Popdc2, Man1c1, Rexo2, Zmynd12, Batf, Zfp595, Ap1s2, Vps50, Abhd11, Cnih1, Slc25a12, Gas2l3, Frg1, Slc35g3, Sec13, Inca1, Adk, Pltp, Ly6d, Efr3a, Il2ra,
Dennd6b, Birc6, Tlk1, Espn, Tbp, Ercc6l, Drc1, Phxr2, Kbtbd11, Ticrr, Dscam, Sgcb, Ltk, Nfkbid, Csnk1a1, Inpp4b, Ddx49, Kat2a, Fbxl15, Eif3m, Cct5, Set, Brsk1, Rmp64, Cdcp2,
Degs1, Arhgap35, Ptbp3, Cd300lf, Xpo6, Slc16a9, Rpl7a, Lonrf1, Slc23a1, Ccdc177, Ung, Thap2, Ddx60, Tkfc, Ddx27, Lgr4, Sec16b, Txndc16, Ccdc191, Rbis, Cimip2b, Gps2, Tph1, Depdc1b, Mak16,
Paip2, Slc25a20, 1700012B07Rik, Vdac1, Rpl18, Zfp696, Zc4h2, Tnfrsf1a, Exoc3l, Trappc2, Edrf1, Poli, Hinfp, Sltm, Fbxw8, Anp32b, Gdf9, Map3k6, Sdhb, Mrpl23, Cetn2, Poldip2, Gad1, Ranbp2, Laptm4b,
Ccdc13, Pla2g1b, Stau2, Thsd4, Psma8, Morn1, Trappc2l, Oasl2, Derl3, Pkn1, Tmem87a, Angel2, Habp4, Nin, Tvp23a, Mrps12, Abca3, Fam163b, Parp3, Polr3c, Stx11, Wrap53, Gm12185, Mta1, Sdsl,
Snrk, Akap11, Snx22, Trmt44, Hic1, Slx4ip, Senp5, Tshz3, Abcc10, Selenbp1, Wnt4, Pard6g, Dnah1, Rbm43, Pdss2, Dapk2, Igkc, Gtf2h2, Mob1b, Lrp1, Tor4a, Ppm1m, Trbv16, Zap70, Ivd,
Stk32a, Peds1, Rnpc3, Slc39a13, Sgsm2, Fam234a, Arl4d, Ptprz1, Dennd5a, Slc25a5, Slc37a1, Cd4, Rasgef1c, Zc3h12b, Anxa4, Rubcn, Zfp879, Nop16, Ralgps2, Cspg5, Pank4, Rcan2, Madd, Nhsl1, Lama5,
Mdh2, Rfx3, Tamalin, Zdhhc5, Nipal1, Pes1, 4930524J08Rik, Socs2, Ufd1, Ddx23, Efs, Atpaf2, Rala, Krtap4-25, Adamtsl3, Epb41l4b, Tcf19, Tmem59, Caprin1, Pnn, Gpr55, Tnfrsf21, Ppib, Alkbh4, Mknk1,
Prkd2, Shisal2a, Dynlt5, Dhx58, Adap2, Nudt8, Dnaaf4, Psat1, Ccdc47, Aip, Ift81, Zkscan6, Ninl, Cd53, Il4, Becn1, Dnajb9, Trpa1, Tlcd3a, Mtmr9, Eif3i, Fadd, Rnase6, Tap1, Hadha,
Nkx6-1, Atp6v1f, Fam13a, Slc25a39, Ncln, Depdc5, Slc25a38, Gtf2e1, Polr1d, Adam12, Mgat5b, Serhl, Samd8, Tfpt, Rbm8a, Mrps7, Ppm1d, Smim19, Selenos, Dcaf12, Clybl, Ikbip, Vma22, Fchsd1, Mtmr2,
Epo, Itgb1, Camkk1, Slc66a1, Prdx1, Sepsecs, Nfkb1, Cxcr3, Rhbdl3, Pik3c2b, Ntmt1, Dennd3, Srpra, Snn, Gm2237, Iqgap2, Shmt2, Tent5a, Gba2, Slc25a28, Arfrp1, 1500011B03Rik, Cxcr4, Smtnl2, Mroh8,
Antkmt, Npl, Usp36, Dtl, Thap11, Lmo2, Thoc6, Aurkb, Irf2bp2, Fnbp1l, Zfp334, Gpatch8, Fam50a, Syne2, Gcat, Tmem45a, Dcdc2a, Rps15a, Hs6st3, Tmem50a, Soat2, Calr, Ugcg, Atp1b3, Fancb,
Rnf167, Ndufb4, Ube2j1, Lekr1, Hoxb5, Galt, Fdxr, Fam76b, Fdft1, B3gnt5, Rab18, Ccdc159, Map2k4, Map1lc3a, Cdc14b, Myorg, Cdk19, Glra1, Ndufaf3, Icam5, Mideas, Evpl, Hsd17b4, Ctse, Zfp37,
Tcf20, Rwdd2b, Capn3, Osbpl5, Gart, Pax9, Cant1, Arl4c, Nup93, Olfml3, Wtap, Blvrb, Ogdh, Akap8l, Rab8b, Eif1a, Sema3e, Tomt, Ddx18, Ly6g6d, Exoc1, Irf5, Vps37d, Apc2, Gpr162,
Smpd1, Mt2, Carhsp1, Hdlbp, Trmt10c, Ebf2, Ube2r2, Ube2q2, Fcgrt, Usp28, Sdad1, Tlcd2, Plec, Prmt7, Syn1, Kif16b, Nr4a2, Tbc1d22a, Slc66a3, Dnm2, Rragd, Lpcat3, Rmdn2, Casp4, Qng1,
Itm2b, Rnf8, Ndufs5, Ect2, Lag3, Cep95, Ddc, Wdr37, Mtch2, Nudcd1, Cd34, Top3a, Magt1, Sapcd1, Pigk, Nfyb, Xrcc3, Cfap410, Zfp609, Uqcc2, Lmod1, Dctn3, Tmem109, Lta, Vat1l,
B4galt6, Hras, Kcnk5, Tuba8, Prdm16, Jak1, Prnd, Med22, Zfp687, Slc49a4, Gin1, Morc2a, Tbc1d8b, Zfp426, Eif3l, Plcb2, Tspyl4, Fign, Fam110b, Zfp800, Synj1, Trim16, Spata33, Cdk18, Gtf2ird1,
Psmb1, Slc34a3, Flywch1, Cbx7, Ddx39b, Tusc2, Dync1h1, Scn1b, Slc25a42, Slc35a2, Atf1, Git1, Inhba, Arhgap29, Ap1ar, B230217C12Rik, Slc35a3, Spag1, Nlrp1a, Abcg2, Clic1, Pspc1, Rnf10, Pms1, Surf6,
Tbc1d22b, Ggct, Atl3, Pdlim5, Lrr1, Elovl2, Gnmt, Tbc1d10a, Trp53bp1, Zcwpw1, Iws1, Gm10384, Pdcd6ip, Plxna1, Ppp1r13l, Mms22l, Zfp563, Nabp1, Mybl2, Dusp2, Tubb4b, Tlk2, St6galnac4, Neurl1a, Socs6,
Senp2, Pter, Sp110, Tcstv6a, Pex26, Cpd, Nfya, Ffar2, Pgrmc1, Myh10, Gm10300, Gtse1, Xrcc1, Tmem170, Rab11fip2, Rnf11, Sh2d2a, Gtf2b, Usp2, Rgl1, Serpinh1, Acbd3, Suv39h1, Nova1, Ppp3r1,
Grm7, Scarf1, Rad9b, Eif2b4, Slc25a33, Agbl3, B3gat3, 4933430I17Rik, Erbin, Arhgdig, Pemt, Cep63, Coq8b, Cd69, Ulk1, Ccni, Dusp28, Npas2, Tsen15, Slc4a2, Gimap9, Uchl5, Zdhhc23, Ap3s2, Tmem168,
Ankrd34a, Calu, Fkbp1a, Sri, Acadm, Zfp260, Mov10l1, Zfp120, Map6, Fnip2, Isoc1, Adgra2, Cdc42bpa, Naf1, Slc25a25, Cfap54, Pcdhgb6, Pcnt, Rarb, Trim32, Zfp383, Bloc1s4, Lamtor1, Klrd1, Cds2,
Ggnbp2, Mcur1, Rock1, Haus2, Ahcyl2, Lyrm7, Fxr1, Zbtb3, Ncbp2, Acp6, Sdk2, Aacs, Eef2, Kif17, Mapk4, Rars1, Hycc2, Cfap97, Mtmr7, Mettl14, Snrpd2, Lrrc56, Fn3k, Hbq1a, Ankrd29,
Ireb2, Zbtb48, Cnppd1, Cth, Gpsm1, Cfap70, Mfn2, Arhgdib, Atrnl1, Lyz2, Srrm2, Il19, Zcchc4, Natd1, Uqcc3, Cklf, Parp6, Faap24, Kansl1l, Ak4, Katnb1, Pcdhgb7, Zfp459, Bud31, Rgs9bp,
Fam229b, Amot, Spag5, Sf3b4, Ube2k, Trib3, Tspan4, Sox13, Rhov, Ctdp1, Zfp644, Wdr53, Gfm2, Dhx37, Ufm1, Epn1, Nup58, Tex50, Rtl6, Tnfsf14, Reps1, D930020B18Rik, Gle1, Fyco1, Chchd3,
Themis, Ca7, Lmod2, Lrrc20, Maff, Rlf, Cd37, Bche, Kifbp, Dtx1, Zc3h18, Lrriq3, Insyn1, Klhl22, Sla2, Tmem201, Prrt1, Gpr146, Gm10974, Ubr5, Sar1a, Trav6-4, Fem1b, Brd3, Gorasp2,
Stk36, Armc1, Sox17, Trim45, Selenof, Tmem143, Glipr1l1, Mto1, Mrps22, Chd4, Pkdrej, Tmod1, Nmrk1, Dkc1, Tmem186, Cenpn, Setd7, Sae1, Trim37, Zfp36l1, Polr3d, Atad1, Fcf1, Eif3c, Upf1,
Dnajb11, Zfp236, Als2, Gria3, Pcdhgb4, Pla2g15, Afap1l1, Mis18bp1, Mrpl3, 4930550C14Rik, Lgals3, Rnft1, Gm20479, Trim23, Lmcd1, Cyb5rl, Dexi, Ergic3, Hcst, Rtn4rl1, Prkab1, Zkscan5, Gxylt1, Septin1, Mageb3,
Card11, Smap1, Plekho1, Spin1, Scly, Kmt2d, Myh7, Zfp7, Hnrnpd, Sco1, Vkorc1, Kif14, Hspa9, Erich6, Btbd6, Gm10295, Tmem42, Reep2, Gm12258, Dock9, Chmp6, Cacna1i, Artn, Mxi1, Atp2b4,
Tbc1d31, Ndrg1, Atrip, Egr1, Czib, Bnip3l, Pfas, Slc31a2, Cwh43, Phactr1, Hibadh, 8030474K03Rik, Fbxo15, Acsl4, Syf2, Insyn2b, Slc27a4, Kif6, Havcr2, Akt1s1, Tmem41b, Snx11, Atp5mf, Ifrd2, Wnt5a,
Chrac1, Tnni3, Wbp11, Gtf3c1, Got1, Gpcpd1, Stambp, Chrnb1, Rom1, Catip, Chp1, Trav9d-1, Topors, Oxr1, Rffl, Gm3468, Shld2, Dnajc1, Acad11, Smtn, Golga5, Tfr2, Mtf1, Dhrs9, Snrnp35,
Gm15217, Nkd2, Hdgfl2, Sphk1, Golga7, Abca7, Arfgap1, Marveld2, Hdgf, Irf7, Zfp146, Lrrc9, Rogdi, Capza1, Dock5, Gm13547, Cdkl1, Pask, Tnfaip6, Sdf4, Fam131b, C2, Mmp1b, Pusl1, Tigar,
Aldh3b1, Tcerg1, Vps33a, Yae1d1, Zfp738, Dnah10, Larp7, Cox7c, Mansc4, Rps23, Rdh5, Clnk, Papss1, Ube3d, Morn5, Rsf1, Alg6, Srp19, Impdh1, Pnrc1, Fstl3, Tbc1d20, Cradd, Cnnm4, Mpp3,
Gab3, Gm10722, Stard5, Strap, Rsph3b, Ccdc25, Luzp1, Igkv6-13, Cdh11, Smad9, Sat2, Lrrfip2, F2r, Rfng, Kyat3, Cep43, Klhdc1, Srsf6, Gphn, Ppp1r12a, Garin5a, Trbv14, Phldb2, Actn2, Hdac4,
Mpzl3, Morf4l2, Uqcrc1, Lsm6, Maskbp3, Slc39a9, Igf2, Cstdc2, Zcchc14, Mtres1, Tnks2, Rap1gds1, Ctps2, Mettl6, Syvn1, Miga1, Tcea2, Gja4, Tmem63b, Zdhhc20, Luc7l2, Fbxo46, Mlxipl, Calm1, Tmem8b,
Slc2a8, Ccdc134, Inpp5e, Rere, Fbxo6, Lysmd3, Hax1, Ptger3, Mta2, Dbp, Tbc1d30, Phf13, Gpd1l, Eif4g1, Get3, Mex3d, Mrfap1, Rnf2, Wsb2, Pitrm1, Nfe2l2, Polr3k, Pon2, Hspa8, Atcay,
Vasp, Syn2, Ptk2b, Nfkbil1, Sema4g, Pcdh17, Sra1, Cuedc2, Gm28539, Tap2, Lysmd4, Arnt, Tcf24, Mxd3, Prx, Cnr1, Nmd3, Ppp2r3a, Ca9, Spire2, Zbtb7b, Cyp2u1, Nudt3, Foxh1, Rbck1,
Poc1a, Deptor, Vhl, Cpne3, Bmp6, Ints10, Trat1, Fkbp4, Tnip1, Iscu, B4galt7, Fhip1b, Nxn, Pcgf2, Btg2, Arf3, Ckap5, Trav8n-2, Gpr180, Vps13d, Txnl1, Dnajc27, Zfp235, Ak6, Kbtbd4,
Slc35f1, Tmem184b, Ikbkb, Spint1, Ppp1r11, Capn15, Erh, Marveld1, Cenpt, Sharpin, Lrp12, Mxd1, Znrd2, Chad, Mybpc3, Tm2d1, Cdc20, Pde7b, Zfp456, Nars1, Agps, Fhl3, Pla2g2c, Bop1, Cops4,
Pet100, Itm2c, Ccdc78, Uri1, Abhd18, Coch, Plac8, Stum, Bbx, Psmb5, Rev3l, Ppp4c, Ppie, Abhd17b, Actr8, Pgpep1, Cd109, Spag9, Slc29a2, Zfp661, Cc2d1b, Tdrd12, Actrt3, Aldh5a1, Kcng2,
Plpbp, G3bp1, Ndufb10, 4933406P04Rik, Faap100, Zfp473, Ccnl2, Lair1, Rpsa, Vma21, Tbcb, Snu13, Dynlrb1, Fam107b, Il11ra1, Gpld1, Epsti1, Plekha2, Rras2, Nlrx1, Clpp, Stim1, Pabir1, F2rl1, Nphp4,
Tasp1, Ergic1, Chd9, Rundc3a, Aurka, Rgs2, Rufy2, Cuta, Tmx3, Cenpa, Mrgbp, Ighv1-55, Efcab14, Traf6, Rab37, Fam110c, Parpbp, Sulf2, G6pdx, Klhl15, Tent5b, Cdc25c, Fgfr4, Kif22, Ptgir,
Mctp2, Wwox, Pla2r1, Vdac2, Nol3, Cmklr1, Ctsw, Tpst2, Lrig3, Myl2, Adgrf1, C1d, Podxl, Mrpl58, Yars1, Mapkapk5, Pdk3, Rnaseh1, Ap1m1, Grm4, Psmb7, Tiparp, Adam17, Kntc1, Etv1,
Ppp1r35, Htr1a, Mst1, Copb2, Susd1, Jarid2, Or4c10b, H2-Aa, Zbtb14, Cert1, Ccnd1, Rpain, Timm21, Ash2l, Pianp, Nedd4, Rybp, Arid1a, Prim2, Zfp975, Rad52, Samd4, Tmem126a, Mkrn2, Mrto4,
Cdc42bpg, Gem, Mpz, Slc50a1, Rgs20, 2810408A11Rik, U2af1l4, Rps6kb1, Sugt1, Zfp458, Fxn, Cdc6, Ccdc82, Gm20390, AW146154, Mta3, Cpne2, Pten, Rnf141, Pias4, Elf2, Emd, Wtip, Ampd3, Mlh3,
Rasd1, Pcsk6, Elp2, Llgl1, Gpr107, Rnf17, Arg1, Arpc4, Nutm1, Septin9, Rpa1, Gopc, Cecr2, Mymx, Wrap73, Rpl5, Timm8a2, Csf2rb, Snrnp48, Haghl, Tmem268, Atp4a, Mme, Slain1, Ly6g5b,
Ttc24, Ttll12, Bet1, Trabd2b, Atp2b3, Zfp933, Bdh1, Rab5if, Pithd1, Gapdhs, Mapre1, Nlgn3, Dxo, Dnph1, Svip, Tada2b, Adprs, Gmps, Tbc1d7, Gdi1, Psmb2, Zfp13, Srsf1, Adgrb2, Psmc6,
Fabp5, Fmo5, Ube2d3, Mesd, Plin3, Nedd9, Acss2, Rasal1, Pdss1, Vmn1r4, Cops7b, Pdia6, Ptrhd1, Kat8, Odr4, Inf2, D430019H16Rik, Ankrd52, Lrrc71, Dna2, Wnt3a, Arid4b, Slc39a1, Slc4a3, Xpc,
Tmem234, Guca2a, Grpr, Slc25a22, Cysltr1, Ppm1e, Fhit, Abcb1b, Aspm, Ndufa7, Dync1i2, Ulk3, Pcdhb15, Gnpat, Qki, Sec16a, Mpp4, Tsc22d4, Tmed10, Clec4d, Rap1a, Igf2bp2, Med27, Rfxank, Psma2,
Snhg11, Best1, Pou2af3, Gba1, Ang, Abracl, Phc2, Parp11, Cnst, Ap2s1, Psmd12, Slc25a32, Ephb3, Snapc4, Cfap77, Ccdc18, Sgsm1, Rabif, Lemd1, Siglecl2, Ninj2, Eid1, Cep192, Drc10, Gpr155,
Katnal2, Atf5, Ddx52, Unc119b, Zmym5, Ednra, Rad51b, Sh3gl1, Prxl2c, Imp4, Parl, Naa35, Hddc2, Smyd1, Ccl9, Nol11, Smg8, Brpf1, Hhex, Haus3, Yjefn3, Tmem126b, Zswim8, Limk1, Retreg2,
Lcn6, Rif1, Rsad2, H2-T23, Gpc1, Ddx39a, Slc24a3, Mtr, Mycn, Trim28, Ly6m, Ak9, Flvcr1, Lrrc7, Suclg1, Tgfbrap1, Asb10, Nudc, H1f10, Tnfrsf13b, Cox5a, Tmub1, Rnps1, Spns2, Ctnna1,
Zfp976, Tram1, Dennd4a, Spef2, Lrrc41, Mogs, Xpnpep3, Rbks, Cd55, Mef2a, Fgf15, Lrba, Slc35f2, Fam91a1, Pggt1b, Mars1, Tepsin, Pigf, Elp6, Vps11, Bod1l, Tubd1, Cnot2, Camp, Abraxas2,
Jtb, Pcnx1, Zfp617, Pign, Plek2, Aoc1, D3Ertd751e, Armc9, Krt7, Wdr45, Il7r, Fuom, Tnk1, Atg16l1, Engase, Abhd2, Dysf, Maged1, Hapln2, Hdac5, Zfp748, Ciao1, Mdm4, Hcn1, D8Ertd738e,
Ptprk, Atad2, Sec22a, Mbnl1, Sec11a, Kdelr1, Caap1, Usp31, Serinc2, Gpr12, Col25a1, Wnt7a, Bambi, Guk1, Galnt4, Paip1, Parp8, Hspa4, Tent4b, Meig1, Slc66a2, Slc37a3, Sult4a1, Cacna1b, Rdh10,
Noc4l, Nav2, Lims1, C130050O18Rik, Mettl1, Rft1, Evl, Etnk1, Ndufa3, Srp9, Pcdhb1, Tmcc3, Mgat4b, Txnl4a, Colec12, 9130213A22Rik, Stra6, Apol10b, Irf8, Clrn1, Smim10l1, Rbm46, Insl5, Gins3, Psma5,
Sp6, Oprl1, Atf4, Cldn23, Ube2a, Hspd1, Hykk, Det1, Rnf170, Cep128, Zfp536, Ccn4, Rab33b, Phactr4, 4930519G04Rik, Cxcl11, Nudt19, Cemip2, Gata3, Cpsf1, Arl11, Sardh, Rbpms, Ift122, Man2c1,
Poc5, Trav12-3, Gm43738, Zfp111, Camkk2, Msh4, Mtrex, Ppp1r3c, Enc1, Naip6, Ubxn1, Msl2, Dmpk, Pdlim7, AU040320, Rab1b, Trim11, Rexo4, Kcnj16, Lsm5, Chn2, Bpnt1, Rabggta, Sfpq, Satb2,
Nbeal2, Mrpl37, Apeh, Tenm2, Zfp451, Washc3, Dpep2, Pknox1, Edn1, Zfyve27, Prkdc, Cytip, Fuz, Med24, Kcnma1, Ripor2, Bms1, Prkaca, Lingo1, Cfl2, Asns, Cry2, Gstp2, Mat2a, Sh3bp5l,
Sfrp2, Tor2a, R3hcc1l, Pals1, Acvr2a, Pxmp2, Zfp677, Urm1, Nfatc3, Anxa6, Zbtb25, Zfc3h1, Thumpd2, Smg9, Card19, Ctsd, Ntan1, Rbmxl2, Taf10, Garin3, Pvr, Cep85, Snrpd1, Rce1, Sting1,
Hlx, Sumo3, Nptx2, Tnfrsf1b, Ifi44l, Art5, Map3k1, Znrf1, Ikzf3, Bicd2, Flna, Mllt10, Abcd4, Trbj1-1, Fads3, Gpam, Cpne1, Slc6a21, Yif1a, Fut8, Tfdp2, Arid3c, Pafah1b3, Myl12a, Tsnax,
Ndel1, Fkbp6, Mgrn1, Ece1, Trim12c, Zfp217, Pomgnt2, Zfp326, Mob3a, Trav7n-4, Ints6, Zup1, Cfap36, Ablim3, Armc8, Gtpbp8, Wdr7, Slc46a1, Sdr42e1, Fxr2, Lgi4, Hsp90b1, Sgtb, Sbno1, Casp3,
Abhd13, Mettl22, Glt8d2, Ebf3, Deaf1, Slc6a7, Lamc2, Ptgfr, Fam110d, H2ac4, Plagl1, Trmt61a, Scai, Edem3, Zfp960, Ptpn11, Mon1b, Zfp688, Ubb, Ndufa5, Phka2, Ubr2, Dynlt4, Timp2, Use1,
Armcx4, Il10ra, Mdn1, Sdha, Cox16, Plekhm3, Dram2, Frmd5, Rpl9, Net1, Rasa3, Unc45b, Hipk1, Zfp449, Fbxo10, Isg15, Dnai7, Dnah7c, Atp1a2, Scrib, Ackr4, Rilpl2, Btbd2, Wwtr1, Cdk5r2,
Trpm4, Apobec3, Nrip1, Gtf2f1, Myo1f, Rpl27a, Elovl4, Cebpa, Traf7, Mki67, Scn1a, Tceanc, CN725425, Prdm1, Tnfaip8, Krcc1, Nfe2l1, Cflar, Myl10, Lasp1, Acsl1, Pef1, Ddt, Ints8, Pif1,
Nadk, Bend6, Cfap298, Mrps33, Cxcl10, Nherf1, Hrc, Larp4, Bmp7, Stkld1, Trim27, Terf1, Pik3r4, Ubap2l, Lfng, Elp3, Ttpal, Trbv30, Mpv17, Bst2, Sec61b, Med10, Nr4a1, Adipor1, Ccnb1,
Zscan29, Lsg1, Melk, Sgce, Slc25a13, Faah, Gm4707, Pierce2, Acadvl, Serinc3, Eif2d, Focad, Arhgap33, Irak1bp1, Mrpl45, Chit1, Ell3, Msl1, Mtmr10, Tmem68, Bcl9l, Gpd2, Plat, Zfp850, Adck1,
Ints2, Nars2, Cep131, Stard13, Lyrm2, Colq, Manbal, Tmem217, Trp53rkb, Lcor, Grk6, Prkag3, Borcs5, Zzz3, S100a4, Dab2, Pip4k2b, Col13a1, Sall4, Gna12, Zmym2, Plekhm2, Cdk2ap2, Cct7, Lix1l,
Pcdh1, Zfp365, Egf, Ubxn8, Cers4, Zbtb1, Itgb3bp, Ttl, Etfa, AB124611, Cfap206, Kcnn3, Asb13, Kbtbd3, Troap, Lpar5, Sart3, Rnd2, Ccdc157, Dvl1, Cimap1b, Adgrl2, Fnip1, Slc3a2, Rrm2b,
Ltbp2, Proser3, Plekhg1, Eml4, Dusp6, Cbll1, Prdm9, Cep72, Mob4, Fcho2, Fam13c, Ppfibp2, Tti2, Appl1, Cep57, Myl9, Prpf39, Ets1, Taf9, Syt8, Ogn, Tm9sf4, Bbc3, Swi5, Ftdc1,
Selenow, Rab4b, Tcf4, Ankfy1, Zfp994, Lonp2, Scgb1c1, Ufsp1, Arhgap11a, Pdia4, Vps4b, Rin2, Sf1, Dip2a, Spsb3, Wipi1, Rps6, Spo11, Nsmce1, Zfyve1, Apol7e, Ezh2, Thap12, Stam, Extl3,
Prmt6, Jak3, Wdr93, Ubqln1, Mterf2, Ube4b, Galnt18, Hoxd8, Zfp574, Sell, Izumo1, Setd2, Gm10699, Ipp, Cep104, Zbtb47, Zfp369, Sms, Dnaja3, 2010109A12Rik, Hsd17b11, Snrpc, Ucp2, Gps1, Asap2,
Ift54, Plpp5, H6pd, Dis3l2, Ptma, Stx17, Fmn1, Cul4b, Trpv2, Rab5c, Tctn1, Zfp462, Rhno1, Nr5a2, Mr1, Ube2s, Dpp3, Rwdd3, Pcsk4, Prxl2a, Btbd3, Tjp2, Rpl6, Ube2o, Syce2,
Cd248, Gnl1, Nkx2-5, Bbs10, Luc7l3, Tiam2, Pi4ka, Wipi2, Smarcd3, Igsf3, A930002H24Rik, Plaur, Rab38, Dtymk, Fhod1, Gpr137, Psmd9, Arl6, Wdr5, Myo7a, Alg5, Lrrc75a, Iqcf1, Syngap1, Zfhx2,
Mcc, Rbm48, Loxl4, Cggbp1, Zfp503, Sp3, Pgbd5, Kcnb2, Cyp21a1, Tex22, Ctxn2, Bbs1, Vrtn, Gm10715, Kcnd3, Mief1, Siae, Zfp747, Gprasp1, Prss50, E4f1, Rasa1, Pus1, Gm21738, Cys1,
Gpr27, Eprs1, Rpl10a, Cwc15, H2-K1, Zfp512, Zfp60, Dpm2, Ovca2, Tmem154, Bbip1, Hbegf, Arv1, Trmu, H2bc21, Vkorc1l1, Rassf4, Zfp707, Tespa1, Twf2, Ankib1, Rpl30, Cited2, Copg1, Fcrl1,
Desi1, Acbd7, Mmp9, Mcm7, Thoc2, Zfp808, Slc68a2, Plekhf1, Zkscan3, Ykt6, Ints12, Cd300lb, Bst1, Tgds, Gm9776, Nxph1, Rdh14, Recql4, Tpcn2, Zranb2, Sycp2, Gprin3, Alg13, Rad51c, Haus8,
Parp2, Golm1, Zfp629, Larp1, Opa3, Fam174a, A4galt, Zfp143, Nrf1, Rplp2, Kidins220, Cyp27b1, Dctn2, H4c1, Dhrs13, Tmem25, Nploc4, Wdr83, Ap1g1, Tbck, Ctnnbl1, Avpi1, Mecp2, Nans, Chchd5,
Card6, Gm14305, Phf6, Atp6v1a, Jagn1, Lypla2, Osgin2, Gm6899, Tada1, Fhod3, Myo1c, Kcnu1, Ift20, Pex12, Etv3, Gpr160, Tdp1, Ints6l, Gm3336, Mrps11, Ascc3, Ifnb1, Tbcd, 6820408C15Rik, Mex3a,
Tmem63c, Sike1, Fastk, Mrtfb, Dctd, Zfp51, Dusp7, Hspbp1, Stx1a, Nlrc4, Npepps, Adpgk, Gas7, A930004D18Rik, Septin4, Ldhb, Prkrip1, Hepacam2, Tspan9, Depdc7, Tfb1m, Plxna4, Syn3, Cep120, Pomgnt1,
Tgif1, Colgalt1, Synpo, Mrm1, Eef1akmt3, Mllt11, Nnt, Tgoln1, Rpp30, Kat6b, Pim2, Itpr3, Rpap2, Dok1, Nop10, Tk1, Sdk1, Mtco2, Ctsf, Serp2, Calb2, Rgs17, Gm27029, Siral2, Gimap7
